Organism: Drosophila melanogaster
Source: Gene Ontology annotations
Aspect: biological process
Evidence codes: IGI genetic interaction; IMP mutant phenotype

Genes annotated directly (19):
- ck (crinkled): involved in, IGI with wg PMID:22219350
- Apc (APC-like): involved in, IGI with Apc2 PMID:11923210; IGI with Apc2 PMID:12297098; IGI with Apc2 PMID:21471006
- SoxN (SoxNeuro): involved in, IGI with wg PMID:17267442
- wg (wingless): involved in, IMP PMID:16163385; IMP PMID:18561909
- fz2 (frizzled 2): involved in, IGI with fz PMID:16163385
- SrpRbeta (Signal recognition particle receptor beta): involved in, IMP PMID:15901661
- lgs (legless): involved in, IMP PMID:11955446; IMP PMID:15294866
- Apc2 (Adenomatous polyposis coli 2): involved in, IGI with Apc PMID:11923210; IMP PMID:11923210; IGI with Apc PMID:12297098; IGI with Apc PMID:21471006
- pan (pangolin): involved in, IGI with SoxN PMID:17267442
- Sec23 (Secretory 23): involved in, IMP PMID:15901661
- CrebA (Cyclic-AMP response element binding protein A): involved in, IMP PMID:15901661; IMP PMID:9006079
- sgg (shaggy): involved in, IMP PMID:19737741; IMP PMID:9630748
- Sec13 (Secretory 13): involved in, IMP PMID:15901661
- Axn (Axin): involved in, IMP PMID:10457025; IMP PMID:18561909; IMP PMID:22645652
- Sar1 (Secretion-associated Ras-related 1): involved in, IMP PMID:15901661
- pygo (pygopus): involved in, IMP PMID:15043810
- arm (armadillo): involved in, IMP PMID:15043810; IMP PMID:15294866; IMP PMID:19737741
- l(2)gl (lethal (2) giant larvae): involved in, IMP PMID:19737741
- fz (frizzled): involved in, IGI with fz2 PMID:16163385

GO term: chitin-based larval cuticle pattern formation
The process that gives rise to the patterns of cell differentiation in the chitin-based larval cuticle. An example of this is found in Drosophila melanogaster.
Identifier: GO:0035293
Parent terms: is a cuticle pattern formation; part of larval chitin-based cuticle development
